GO term: synaptic vesicle budding from endosome
Species: Xenopus tropicalis
Database: Gene Ontology annotations
Description: Budding of synaptic vesicles during the formation of constitutive recycling vesicles from early endosomes.
Identifier: GO:0016182
Synonyms: synaptic vesicle budding involved in synaptic vesicle exocytosis
Parent terms: is a intracellular transport; is a synaptic vesicle budding; is a vesicle-mediated transport in synapse; part of synaptic vesicle recycling via endosome
Aspect: biological process
Evidence codes: IBA biological aspect of ancestor

Genes annotated directly (1):
- ap3d1 (adaptor related protein complex 3 subunit delta 1): involved in, IBA
